GO term: ADP biosynthetic process
Species: Xenopus tropicalis
Database: Gene Ontology annotations
Description: The chemical reactions and pathways resulting in the formation of ADP, adenosine 5'-diphosphate.
Identifier: GO:0006172
Synonyms: ADP anabolism; ADP biosynthesis; ADP formation; ADP synthesis
Parent terms: is a purine ribonucleotide biosynthetic process; is a purine ribonucleoside diphosphate biosynthetic process; is a ADP metabolic process
Aspect: biological process
Evidence codes: IBA biological aspect of ancestor; IEA electronic annotation

Genes annotated directly (4):
- ak1 (adenylate kinase 1): acts upstream of or within, IEA
- ak2 (adenylate kinase 2): acts upstream of or within, IEA | involved in, IBA
- ak3 (adenylate kinase 3): acts upstream of or within, IEA
- ak4 (adenylate kinase 4): acts upstream of or within, IEA
